CLDN20 (Homo sapiens): relations recorded in curated interaction databases

CLDN20 interacts with ACTA1 (BioGRID) [PMID 33961781]; ANKRD46 (IntAct/BioGRID) [PMID 32296183]; APP (BioGRID) [PMID 21832049]; CNIH3 (IntAct/BioGRID) [PMID 32296183]; FYN (BioGRID) [PMID 33961781]; HIF1AN (BioGRID) [PMID 26186194, 33961781]; IGFBP5 (IntAct/BioGRID) [PMID 32296183]; MAL (IntAct/BioGRID) [PMID 32296183]; PLP1 (IntAct/BioGRID) [PMID 32296183]; TMEM239 (IntAct/BioGRID) [PMID 32296183].